# absent facial nerve

Organism: Mus musculus
Source: Mouse Genome Informatics, Mammalian Phenotype annotations of single-gene genotypes

absence of the sensory and motor nerve that supplies the muscles of facial expression and the expression and taste at the anterior two-thirds of the tongue

Genes whose perturbation gives this phenotype (4):
- Hoxa1 (homeobox A1): Hoxa1<tm1Ipc>/Hoxa1<tm1Ipc> PMID:1680563
- Hoxb2 (homeobox B2): Hoxb2<tm1Mrc>/Hoxb2<tm1Mrc> PMID:9012503
- Hoxb1 (homeobox B1): Hoxb1<tm5Mrc>/Hoxb1<tm5Mrc> PMID:16890163
- Phox2b (paired-like homeobox 2b): Phox2b<tm1Jbr>/Phox2b<tm1Jbr> PMID:10704382

Identifier: MP:0004561
Parent terms: is a abnormal facial nerve morphology
